sabinene synthase activity
Arabidopsis thaliana, Gene Ontology annotations

Catalysis of the reaction: (2E)-geranyl diphosphate = diphosphate + sabinene.

Identifier: GO:0080015
Parent terms: is a cyclase activity; is a terpene synthase activity
Aspect: molecular function
Evidence codes: IDA direct assay

Genes annotated directly (1):
- AT3G25810 (Terpenoid cyclases/Protein prenyltransferases superfamily protein): enables, IDA PMID:12566586
